Organism: Homo sapiens
Source: ChEA3 tissue library, liver
Content: genes co-expressed with the factor in samples of this tissue

Co-expressed genes (300):
CRLF3 ZBTB25 ZNF766 ZNF257 PABIR3 ZNF726 ZNF506 ZNF101 AL354828.2 ZNF829 DLEU1 DRAXIN NANOG ELOCP33 ZNF80 AC010886.2 AC017081.1 AC017081.3 RBM48 ZNF347 MRPS17P1 LRRTM4 SSBP2 PTGER2 DISP2
TCF23 RP11-307A17.2 UQCRHL ZNF492 RP11-586D19.1 ZNF793 RP11-313M3.1 CDH8 SIDT1 CFAP97D1 AL353898.1 P2RX5-TAX1BP3 ZNF708 TRMT10B ZNF350 INGX ZNF713 RP11-124D2.7 ZIM3 CH17-60O17.11 IGHVII-44-2D ZNF669 MRPL42 POTEKP METTL2B
ZNF490 ZNF253 LRRC57 RPS6KA5 NPFFR1 CBLL1 AC073065.3 AC110926.4 MYT1L RP11-153I24.5 ZNF791 ZNF556 IZUMO2 CHST12 GABPB1 HELB TERB1 RP11-648O15.1 RPL3P2 ZNF283 MIEN1 AC073333.1 ZBTB8B TSPAN10 SLC17A7
RP11-10O17.1 ATP1A4 POU5F1B ZNF99 ZNF383 ZNF430 ARL17B ZNF554 ANKRD62 UQCRFS1P1 SAG RP11-2I17.1 RP11-307E17.11 RP5-961K14.2 RPL23AP49 ATG10 PRELID1P1 FTH1P4 BCAS4 RPS20P22 C9orf85 ZNF843 TEFM ZNF321P RP11-364L4.1
RP11-339B9.1 CT83 SLC35E3 TUBAP1 ZNF8 EXOSC3 MAPKAPK5 LA16C-431H6.6 ZNG1A IRGM PCBD2 UTP11 RP11-566K19.12 LLPH HAUS3 RBM22P2 ZNF273 GAPDHP72 NUDT19 OR7D2 MTCO1P25 SUPT4H1 RP11-64K7.1 COA1 ZNF665
RASEF IL15 SLC52A1 PSME2P2 ZNF567 RIMS2 TMEM236 TBCCD1 IGHVII-30-43 ZNF90P3 RHBDL2 RPL18P13 UBE2SP2 MTFMT MGC2752 ZNF90 ZNF382 HENMT1 NOC2LP1 EIF4A1P10 SMAD2 LRRD1 ZNF141 BANF1P3 AF111168.1
DUSP28 HSPA8P8 AC019109.1 TMEM145 FTLP5 ESCO1 C14orf39 ZNF620 SENP3-EIF4A1 PIGL RPL23AP74 SLC25A5P5 NMNAT1 FAM227B MED18 SLC26A8 NME6 AC074019.2 VTA1 CTD-2521M24.4 SEPHS1P1 CHST6 CDC20P1 ZBTB8A BCL2L15
HMGB1P39 FBXL20 SSX6P SMG1P5 SCIN TMPRSS12 EIF4A1P4 RHOH ZNF721 ATP5F1EP2 RSKR ZNF138 ATP5MJ DPY19L2P2 TUBA4B RP13-198D9.4 MTRFR SRI DUSP11 FTLP3 DNAAF10 GUSBP5 RHOXF2B RP11-93I21.2 RNF222
CYRIB TMEM68 AC009120.8 CFAP251 HDAC8 MORF4L1P1 PXYLP1 ACTR6 RPL12P38 CCDC157 ZNF429 FAM227A FANCF SMIM31 SNRPEP2 HAT1 SCRN3 RBM8A LMBR1 RP11-288E14.2 MORN3 ZNF26 NFXL1 RP11-229P13.2 C2orf81
ZNF345 MRLN NSRP1 FAM221A UBBP1 TRPM4 PMCHL1 CIMIP2A ZNF891 LYRM7 RHOXF2 TBCC FRG1FP SLC24A4 AK9 HSP90AB2P DSCR8 UBE2V2 GTF2IP11 UBBP4 TPH2 IKZF3 AL136097.1 SSH2 INPP5B
RP11-308D16.2 C5orf63 ZNF566 CYCS AC009967.3 ZNG1B ATCAY GLRA3 RP5-859M6.1 RP11-33A14.3 TSNAX EIF4E POC1B-GALNT4 ZNF91 PRDM2 CSTPP1 ZNF836 PCDH11X MED6 BECN1 GTF2A2 ZNF649 SLFN12L ZNF394 NSUN3
SMIM11 MTCYBP28 UBA52P6 ORC4 RPL5P23 CLEC2L H3-3B UQCRFS1 CD58 SLC60A2 MYCBP LRRC36 PSMD10 AC011933.2 TM2D1 NACA4P FIRRM RP11-452G18.2 DAZAP2 ZBTB3 RP11-184J23.2 ZNF43 AC025335.1 SELENOW CKLF

Transcription factor: ZNF595 (zinc finger protein 595)
